succinate dehydrogenase (quinone) activity
Bos taurus, Gene Ontology annotations

Catalysis of the reaction: a quinone + succinate = a quinol + fumarate.

Identifier: GO:0008177
Parent terms: is a succinate dehydrogenase activity; is a oxidoreductase activity, acting on the CH-CH group of donors, quinone or related compound as acceptor
Aspect: molecular function
Evidence codes: IBA biological aspect of ancestor; IEA electronic annotation; ISS sequence or structural similarity

Genes annotated directly (2):
- SDHA (succinate dehydrogenase complex flavoprotein subunit A): contributes to, IBA; IEA; ISS | enables, IEA
- SDHB (succinate dehydrogenase complex iron sulfur subunit B): enables, IEA; ISS
